Organism: Mus musculus
Source: Enrichr library MGI Mammalian Phenotype Level 4 2024
Set type: genes associated with a phenotype
Resource: http://www.informatics.jax.org/

Genes (10):
Fgfr1 THUMPD3-AS1 Ddx11 Itga5 Poglut1 Nup133 Mixl1 Epb41l5 Exoc4 Prkar1a

Set: Decreased Paraxial Mesoderm Size MP:0012183
